Organism: Sus scrofa
Source: miEAA, miRBase Chromosomes mature

microRNAs (15):
- ssc-miR-1
- ssc-miR-103
- ssc-miR-133a-3p
- ssc-miR-133a-5p
- ssc-miR-296-3p
- ssc-miR-296-5p
- ssc-miR-383
- ssc-miR-486
- ssc-miR-499-3p
- ssc-miR-499-5p
- ssc-miR-7140-3p
- ssc-miR-7140-5p
- ssc-miR-9798-3p
- ssc-miR-9845-5p
- ssc-miR-9856-3p

microRNA set: Chromosome 17
